1-phosphatidyl-1D-myo-inositol 3,5-bisphosphate metabolic process
Saccharomyces cerevisiae S288C, Gene Ontology annotations

The chemical reactions and pathways involving 1-phosphatidyl-1D-myo-inositol 3,5-bisphosphate.

Identifier: GO:1903100
Synonyms: 1-phosphatidyl-1D-myo-inositol 3,5-bisphosphate metabolism
Parent terms: is a glycerophospholipid metabolic process
Aspect: biological process
Evidence codes: NAS non-traceable author statement

Genes annotated directly (5):
- FIG4 (phosphatidylinositol-3,5-bisphosphate 5-phosphatase): involved in, NAS PMID:24323921
- FAB1 (1-phosphatidylinositol-3-phosphate 5-kinase): involved in, NAS PMID:24323921
- VAC14 (Vac14p): involved in, NAS PMID:24323921
- ATG18 (phosphoinositide binding protein ATG18): involved in, NAS PMID:24323921
- VAC7 (Vac7p): involved in, NAS PMID:24323921

Complexes and other annotated entities (1):
- PAS complex: involved in, NAS PMID:24323921
